Disease: gastric adenocarcinoma
Species: Caenorhabditis elegans
Database: Alliance of Genome Resources disease annotations
Description: A stomach carcinoma that derives from epithelial cells of glandular origin.
Identifier: DOID:3717
Synonyms: adenocarcinoma of stomach; cancer of stomach, adenocarcinoma; stomach adenocarcinoma
Parent terms: is a adenocarcinoma; is a stomach carcinoma
Child terms with annotated genes: gastric papillary adenocarcinoma (1); gastric diffuse adenocarcinoma (2); gastric tubular adenocarcinoma (1)
Evidence codes: IEA electronic annotation

Associated genes (35):
- aat-1 (Large neutral amino acids transporter small subunit 1): marker via orthology, IEA based on SLC7A5 (Hsa)
- aat-2 (Amino Acid Transporter): marker via orthology, IEA based on SLC7A5 (Hsa)
- aat-3 (Large neutral amino acids transporter small subunit 1): marker via orthology, IEA based on SLC7A5 (Hsa)
- abt-2 (ABC transporter domain-containing protein): implicated via orthology, IEA based on ABCA13 (Hsa)
- alr-1 (Homeobox ARX homolog alr-1): marker via orthology, IEA based on ALX4 (Hsa)
- apr-1 (Adenomatous polyposis coli protein;Adenomatous polyposis coli protein-related protein 1): implicated via orthology, IEA based on APC (Hsa)
- C50F2.5 (Tyrosine-protein phosphatase domain-containing protein): marker via orthology, IEA based on PTPRZ1 (Hsa)
- cdk-12 (Cyclin-dependent kinase 12): marker via orthology, IEA based on CDK12 (Hsa)
- ceh-53 (Homeobox domain-containing protein): marker via orthology, IEA based on ALX4 (Hsa)
- ctl-1 (Catalase-2): marker via orthology, IEA based on CAT (Hsa)
- ctl-2 (Peroxisomal catalase 1): marker via orthology, IEA based on CAT (Hsa)
- ctl-3 (Catalase): marker via orthology, IEA based on CAT (Hsa)
- F38H4.4 (Tyrosine-protein phosphatase domain-containing protein): marker via orthology, IEA based on PTPN13 (Hsa)
- F55F8.7 (Protein-tyrosine-phosphatase): marker via orthology, IEA based on PTPN13 (Hsa)
- gpx-1 (Glutathione peroxidase 1): marker via orthology, IEA based on GPX4 (Hsa)
- gpx-2 (Glutathione peroxidase;Glutathione peroxidase 2): marker via orthology, IEA based on GPX4 (Hsa)
- gpx-3 (Glutathione peroxidase 3): marker via orthology, IEA based on GPX1 (Hsa)
- gpx-6 (Glutathione peroxidase): marker via orthology, IEA based on GPX4 (Hsa)
- gpx-7 (Glutathione peroxidase): marker via orthology, IEA based on GPX4 (Hsa)
- let-526 (ARID domain-containing protein): marker via orthology, IEA based on ARID1A (Hsa)
- mkk-4 (MAP kinase kinase mkk-4): marker via orthology, IEA based on MAP2K4 (Hsa)
- plc-1 (1-phosphatidylinositol 4,5-bisphosphate phosphodiesterase epsilon-1;Phosphoinositide phospholipase C): implicated via orthology, IEA based on PLCE1 (Hsa)
- plr-1 (putative E3 ubiquitin-protein ligase plr-1): implicated via orthology, IEA based on RNF43 (Hsa)
- pmk-1 (Mitogen-activated protein kinase pmk-1): marker via orthology, IEA based on MAPK14 (Hsa)
- pmk-2 (Mitogen-activated protein kinase pmk-2;mitogen-activated protein kinase): marker via orthology, IEA based on MAPK14 (Hsa)
- pole-1 (DNA polymerase epsilon catalytic subunit): implicated via orthology, IEA based on POL2 (Sce)
- rac-2 (Ras-related protein rac-2): marker via orthology, IEA based on RAC1 (Hsa)
- rnst-2 (Ribonuclease T2 protein rnst-2): marker via orthology, IEA based on RNASET2 (Hsa)
- rtel-1 (Regulator of telomere elongation helicase 1 homolog): implicated via orthology, IEA based on RTEL1 (Hsa)
- sek-6 (mitogen-activated protein kinase kinase): marker via orthology, IEA based on MAP2K4 (Hsa)
- set-16 (PHD-type domain-containing protein): implicated via orthology, IEA based on KMT2D (Hsa)
- sta-1 (Signal transducer and activator of transcription 1): marker via orthology, IEA based on STAT1 (Hsa), STAT5A (Hsa), STAT5B (Hsa), STAT6 (Hsa)
- T13H5.1 (Receptor-type tyrosine-protein phosphatase kappa;Receptor-type tyrosine-protein phosphatase mu;protein-tyrosine-phosphatase): marker via orthology, IEA based on PTPRA (Hsa)
- ubr-5 (E3 ubiquitin-protein ligase UBR5): implicated via orthology, IEA based on UBR5 (Hsa)
- xpo-1 (Exportin-1 C-terminal domain-containing protein;Importin N-terminal domain-containing protein): marker via orthology, IEA based on XPO1 (Hsa)

Further genes annotated to more specific terms (3):
C05D9.3 pat-3 tra-1
